negative regulation of calcium ion-dependent exocytosis of neurotransmitter
Rattus norvegicus, Gene Ontology annotations

Any process that stops, prevents or reduces the frequency, rate or extent of calcium ion-dependent exocytosis of neurotransmitter.

Identifier: GO:1903234
Synonyms: down regulation of calcium ion-dependent exocytosis of neurotransmitter; down-regulation of calcium ion-dependent exocytosis of neurotransmitter; downregulation of calcium ion-dependent exocytosis of neurotransmitter
Parent terms: is a negative regulation of calcium ion-dependent exocytosis; is a regulation of calcium ion-dependent exocytosis of neurotransmitter; is a negative regulation of synaptic vesicle exocytosis
Regulates: negatively regulates calcium ion-regulated exocytosis of neurotransmitter
Aspect: biological process
Evidence codes: IMP mutant phenotype

Genes annotated directly (1):
- Cdk5 (cyclin-dependent kinase 5): acts upstream of or within, IMP (occurs in hippocampal neuron) PMID:23699505
